Organism: Homo sapiens
Source: Probes & Drugs

Targets (4):
- ABHD12 (abhydrolase domain containing 12, lysophospholipase): cellular pActivity 4.54
- ABHD6 (abhydrolase domain containing 6, acylglycerol lipase): cellular pActivity 4.46
- CNR1 (cannabinoid receptor 1): cellular pActivity 5.54
- CNR2 (cannabinoid receptor 2): cellular pActivity 5.32

Compound: (±)-cis-?9-THC
